mitotic sister chromatid biorientation
Saccharomyces cerevisiae S288C, Gene Ontology annotations

The mitotic cell cycle process in which sister chromatids establish stable, end-on attachments to the plus ends of microtubules emanating from opposite spindle poles, oriented such that separation can proceed. This is the final step in metaphase plate congression.

Identifier: GO:1990758
Parent terms: is a sister chromatid biorientation; is a attachment of mitotic spindle microtubules to kinetochore
Aspect: biological process
Evidence codes: IBA biological aspect of ancestor; IDA direct assay; IGI genetic interaction; IMP mutant phenotype

Genes annotated directly (14):
- STU2 (Stu2p): involved in, IMP PMID:33591274
- SPC19 (Spc19p): involved in, IDA PMID:18460602; IBA
- DAD4 (Dad4p): involved in, IDA PMID:18460602; IBA
- DAD2 (Dad2p): involved in, IDA PMID:18460602
- DUO1 (Duo1p): involved in, IDA PMID:18460602; IBA
- CDC28 (cyclin-dependent serine/threonine-protein kinase CDC28): involved in, IGI with CDC15, SLK19 PMID:22056777
- SPC34 (Spc34p): involved in, IDA PMID:18460602
- DAD3 (Dad3p): involved in, IDA PMID:18460602; IBA
- ASK1 (Ask1p): involved in, IDA PMID:18460602; IBA
- DAM1 (Dam1p): involved in, IDA PMID:18460602; IBA
- DAD1 (Dad1p): involved in, IDA PMID:18460602; IBA
- NDC80 (kinetochore-associated Ndc80 complex subunit NDC80): involved in, IMP PMID:21256019
- SPC105 (kinetochore-microtubule binding complex subunit SPC105): involved in, IBA
- HSK3 (Hsk3p): involved in, IDA PMID:18460602; IBA

Complexes and other annotated entities (1):
- DASH complex: involved in, IDA PMID:18460602
